PCDHA4 (Homo sapiens): relations recorded in curated interaction databases

PCDHA4 interacts with ANAPC4 (BioGRID) [PMID 33961781]; APLP1 (IntAct/BioGRID/HPRD) [PMID 16169070]; ARHGAP24 (BioGRID) [PMID 36168627]; C1orf43 (IntAct/BioGRID) [PMID 28514442]; CCDC90B (IntAct/BioGRID/HPRD) [PMID 16169070]; CISD2 (IntAct/BioGRID) [PMID 28514442, 33961781]; CLSTN1 (IntAct/BioGRID) [PMID 28514442, 33961781]; CNNM1 (IntAct/BioGRID) [PMID 28514442, 33961781]; COG5 (BioGRID) [PMID 33961781]; DDX11 (IntAct/BioGRID) [PMID 28514442, 33961781]; DNMT3A (BioGRID) [PMID 33961781]; DNMT3B (BioGRID) [PMID 33961781]; EEF1A1 (IntAct/BioGRID/HPRD) [PMID 16169070]; EIF2AK3 (IntAct/BioGRID) [PMID 28514442, 33961781]; ERG28 (IntAct/BioGRID/HPRD) [PMID 16169070]; GAPDH (IntAct/BioGRID/HPRD) [PMID 16169070]; GDF9 (IntAct/BioGRID/HPRD) [PMID 16169070]; IGSF21 (IntAct/BioGRID) [PMID 16169070]; LONP2 (IntAct/BioGRID) [PMID 28514442, 33961781]; LRIF1 (BioGRID/HPRD) [PMID 16169070]; LTBP1 (IntAct/BioGRID) [PMID 28514442, 33961781]; MAP3K6 (IntAct/BioGRID) [PMID 28514442, 33961781]; MAP7 (IntAct/BioGRID) [PMID 28514442]; NMU (IntAct/BioGRID) [PMID 28514442, 33961781]; ODR4 (BioGRID) [PMID 33961781].
PCDHA4 interacts with PCDHA1 (IntAct/BioGRID) [PMID 28514442, 33961781]; PCDHA10 (IntAct/BioGRID) [PMID 28514442, 33961781]; PCDHA11 (IntAct/BioGRID) [PMID 28514442, 33961781]; PCDHA12 (IntAct/BioGRID) [PMID 28514442, 33961781]; PCDHA7 (IntAct/BioGRID) [PMID 28514442, 33961781]; PCDHA8 (BioGRID) [PMID 33961781]; PCDHA9 (IntAct/BioGRID) [PMID 28514442, 33961781]; PCDHGA10 (BioGRID) [PMID 33961781]; PCDHGC3 (IntAct/BioGRID) [PMID 28514442, 33961781]; PNPT1 (BioGRID) [PMID 33961781]; POMT1 (IntAct/BioGRID) [PMID 28514442, 33961781]; RBM48 (IntAct/BioGRID/HPRD) [PMID 16169070]; RBSN (IntAct/BioGRID) [PMID 28514442, 33961781]; RELN (HPRD) [PMID 10612399]; RIF1 (IntAct) [PMID 16169070]; SETDB1 (IntAct/BioGRID/HPRD) [PMID 16169070]; SGTA (IntAct/BioGRID) [PMID 25416956]; SLC10A7 (IntAct/BioGRID) [PMID 28514442, 33961781]; SLCO2B1 (HPRD) [PMID 16169070]; SP4 (BioGRID) [PMID 33961781]; TCL1A (BioGRID) [PMID 33961781]; TLE1 (IntAct/BioGRID/HPRD) [PMID 16169070]; TMEM131L (BioGRID) [PMID 33961781]; TMEM223 (IntAct/BioGRID) [PMID 28514442, 33961781]; TMEM39A (IntAct/BioGRID) [PMID 28514442].
PCDHA4 interacts with TP53 (IntAct/BioGRID/HPRD) [PMID 16169070]; UBB (BioGRID) [PMID 33961781]; UBQLN1 (IntAct/BioGRID) [PMID 32296183]; UFSP2 (IntAct/BioGRID) [PMID 28514442, 33961781]; UNC119 (IntAct/BioGRID/HPRD) [PMID 16169070]; ZFP36L2 (BioGRID) [PMID 29449217].